Organism: Homo sapiens
Source: Orphanet rare diseases and associated genes

Associated genes (1):
- TTI2 (TELO2 interacting protein 2): disease-causing germline mutation(s), PMID:23956177

Disease: Severe intellectual disability-short stature-behavioral abnormalities-facial dysmorphism syndrome
A rare, genetic, syndromic intellectual disability syndrome characterized by severe intellectual disability with limited or absent speech and language, short stature, acquired microcephaly, kyphoscoliosis or scoliosis, and behavioral disturbances that include hyperactivity, stereotypy and aggressiveness. Facial dysmorphism, that typically includes sloping forehead, mild synophrys, deep-set eyes, strabismus, anteverted large ears, prominent nose and dental malposition, is also characteristic.
Identifier: ORPHA:391307
Parent terms: is a Multiple congenital anomalies/dysmorphic syndrome-intellectual disability; is a Genetic multiple congenital anomalies/dysmorphic syndrome-intellectual disability
